Organism: Schizosaccharomyces pombe
Source: PomBase single-locus phenotype annotations

Genes whose perturbation gives this phenotype (1):
- ppb1 (calcium-dependent serine/threonine protein phosphatase calcineurin catalytic subunit Ppb1): ppb1::ura4+ (disruption, Null, microscopy) PMID:7983142

Phenotype: branched, elongated cell with branch forming adjacent to septum
A cell morphology phenotype observed in the vegetative growth phase of the life cycle in which a cell is elongated and a branch forms adjacent to an existing septum.
Identifier: FYPO:0003610
Synonyms: branched, elongated cell with branch forming adjacent to septum during vegetative growth; branched, elongated vegetative cell with branch forming adjacent to septum
Parent terms: is a viable branched, elongated vegetative cell
